Organism: Homo sapiens
Source: Harmonizome dataset DISEASES Text-mining Gene-Disease Association Evidence Scores
Set type: disease
Association: gene-disease associations from automated text-mining of biomedical literature
Measurement: association by text-mining

Genes (53):
NUP85, CLEC7A, CARD9, DEFA5, S100A8, SKAP2, CD4, TECR, S100A9, EZR, CA3, CYTIP, ORM1, BID, TACC3, MUC7, ALLC, PIK3C3, CD79A, LY75, BMP2K, SRPX2, SH3BP5, NAA50, CYSLTR2,
DEFB4A, TLR6, IL23A, FOXG1, MBL2, IL17A, TCHH, CPB2, CA1, LTF, TLR1, IL1RN, F2RL1, SMARCB1, TLR2, CA4, IL2, IDO1, CXCL8, TLR4, CD24, LAP3, LCN2, HK1, ALOX5,
HBA1, TGFB2, HBA2

Gene set: vulvovaginal candidiasis
A candidiasis that involves fungal infection of the vaginal mucous membranes in women caused by Candida albicans. The symptoms include intense vulval pruritus, burning, erythema and dyspareunia associated with a creamy white, curd-like discharge. (Human Disease Ontology, DOID_2272)
